Familial hypothyroidism
Homo sapiens, Enrichr library Rare Diseases AutoRIF Gene Lists

Set type: genes associated with a disease
Resource: https://amp.pharm.mssm.edu/geneshot/

Genes (119):
HBA1, GLI1, PAX8, GNAS, REN, SLC16A2, CDCA8, TSHR, APOB, EZH2, SSB, CFP, MAFA, TNF, AHR, TRHR, CGA, NOX1, LHX3, PDX1, SHBG, AIRE, KIT, HLA-A, CCL2,
FMR1, AMH, CA2, TTF2, APOE, NKX2-1, GLI2, NRGN, PAH, IGHD, PRL, IGSF1, SLC12A3, DBP, SALL1, EGF, PTPN22, BAD, EIF2AK3, FAP, TSHB, MC4R, BCR, ADA, UBR1,
HP, G6PD, LPL, PIP, DUOX2, IYD, HESX1, TG, BDNF, SLC26A4, GLIS2, DUOX1, CD4, SRI, DIO2, MBP, NKX2-5, MED12, TPO, APLN, SLC12A1, PRKN, CYP19A1, CTLA4, PROP1,
CCL4, RET, POMC, BRAF, FH, MARCO, FOXE1, KY, NPY, HLA-DQB1, ICAM1, TTF1, DUOXA2, POU1F1, NUMB, AFP, AGA, SLC5A5, MAF, OSCAR, VWF, PKHD1, DUOXA1, NOX4, TRH,
TAFAZZIN, GLIS3, CFTR, PTH, NOX3, HLA-DRB1, GJB2, CRH, NOX5, PAX9, ALMS1, THRB, BAX, MTOR, UBC, FAS, NEUROD1, SLC9A3, LHX4
